Organism: Mus musculus
Source: miEAA, miRBase Seed family mature

microRNAs (1):
mmu-miR-7006-5p

microRNA set: GGGGGUG
